Organism: Homo sapiens
Source: Enrichr library Rummagene signatures
Set type: gene sets mined from supplementary tables of open-access papers
Resource: https://rummagene.com/

Labelled down (35):
- ADD1 (adducin 1)
- ARCN1 (archain 1 coat protein complex I subunit delta)
- ATF3 (activating transcription factor 3)
- BEX3 (brain expressed X-linked 3)
- BRD8 (bromodomain containing 8)
- CCNG1 (cyclin G1)
- DYNLL2 (dynein light chain LC8-type 2)
- EGFR (epidermal growth factor receptor)
- EIF5 (eukaryotic translation initiation factor 5)
- GSPT1 (G1 to S phase transition 1)
- H3-3A (H3.3 histone A)
- H3-5 (H3.5 histone)
- HERPUD2 (HERPUD family member 2)
- HMGCR (3-hydroxy-3-methylglutaryl-CoA reductase)
- HMGCS1 (3-hydroxy-3-methylglutaryl-CoA synthase 1)
- HSP90AA1 (heat shock protein 90 alpha family class A member 1)
- HSP90AA4P (heat shock protein 90 alpha family class A member 4, pseudogene)
- NABP1 (nucleic acid binding protein 1)
- NFE2L2 (NFE2 like bZIP transcription factor 2)
- NXF1 (nuclear RNA export factor 1)
- PPP1CC (protein phosphatase 1 catalytic subunit gamma)
- PPP3R1 (protein phosphatase 3 regulatory subunit B, alpha)
- PRPF19 (pre-mRNA processing factor 19)
- RCAN2 (regulator of calcineurin 2)
- RUNX1 (RUNX family transcription factor 1)
- SERP1 (stress associated endoplasmic reticulum protein 1)
- STK39 (serine/threonine kinase 39)
- STMN2 (stathmin 2)
- TGFBR1 (transforming growth factor beta receptor 1)
- UBE2N (ubiquitin conjugating enzyme E2 N)
- UBE2NL (ubiquitin conjugating enzyme E2 N like (gene/pseudogene))
- VAPB (VAMP associated protein B and C)
- VPS4B (vacuolar protein sorting 4 homolog B)
- WSB1 (WD repeat and SOCS box containing 1)
- YWHAB (tyrosine 3-monooxygenase/tryptophan 5-monooxygenase activation protein beta)

Gene list: PMC4557935-pone.0137461.s002.xlsx-Targets Of Down-Regulated miRNA-Unnamed 3
Study: PMC4557935
